GO term: choline O-acetyltransferase activity
Species: Caenorhabditis elegans
Database: Gene Ontology annotations
Description: Catalysis of the reaction: acetyl-CoA + choline = acetylcholine + CoA.
Identifier: GO:0004102
Parent terms: is a O-acetyltransferase activity
Aspect: molecular function
Evidence codes: IBA biological aspect of ancestor; IDA direct assay; IEA electronic annotation; ISS sequence or structural similarity

Genes annotated directly (1):
- cha-1 (Choline O-acetyltransferase): enables, IDA PMID:3964827; IEA; ISS; IBA
